Organism: Homo sapiens
Source: Harmonizome dataset HMDB Metabolites of Enzymes
Set type: metabolite
Association: protein-metabolite associations by manual literature curation
Measurement: association by literature curation

Genes (24):
- CYP19A1 (cytochrome P450 family 19 subfamily A member 1)
- CYP1A1 (cytochrome P450 family 1 subfamily A member 1)
- CYP1A2 (cytochrome P450 family 1 subfamily A member 2)
- CYP1B1 (cytochrome P450 family 1 subfamily B member 1)
- CYP2A13 (cytochrome P450 family 2 subfamily A member 13)
- CYP2A6 (cytochrome P450 family 2 subfamily A member 6)
- CYP2A7 (cytochrome P450 family 2 subfamily A member 7)
- CYP2B6 (cytochrome P450 family 2 subfamily B member 6)
- CYP2C18 (cytochrome P450 family 2 subfamily C member 18)
- CYP2C19 (cytochrome P450 family 2 subfamily C member 19)
- CYP2C8 (cytochrome P450 family 2 subfamily C member 8)
- CYP2C9 (cytochrome P450 family 2 subfamily C member 9)
- CYP2D6 (cytochrome P450 family 2 subfamily D member 6 (gene/pseudogene))
- CYP2E1 (cytochrome P450 family 2 subfamily E member 1)
- CYP2F1 (cytochrome P450 family 2 subfamily F member 1)
- CYP2J2 (cytochrome P450 family 2 subfamily J member 2)
- CYP2S1 (cytochrome P450 family 2 subfamily S member 1)
- CYP3A4 (cytochrome P450 family 3 subfamily A member 4)
- CYP3A43 (cytochrome P450 family 3 subfamily A member 43)
- CYP3A5 (cytochrome P450 family 3 subfamily A member 5)
- CYP3A7 (cytochrome P450 family 3 subfamily A member 7)
- CYP4B1 (cytochrome P450 family 4 subfamily B member 1)
- CYP4X1 (cytochrome P450 family 4 subfamily X member 1)
- CYP4Z1 (cytochrome P450 family 4 subfamily Z member 1)

Gene set: 19-Hydroxyandrost-4-ene-3,17-dione
A 19-hydroxy steroid that has formula C19H26O3. (Chemical Entities of Biological Interest Ontology, CHEBI_27576)
Link: http://www.hmdb.ca/metabolites/HMDB03955
